# CAMK2D (calcium/calmodulin dependent protein kinase II delta)

Organism: Homo sapiens
Source: KEA3, PIPs library
Content: binding partners predicted by PIPs

Interacting proteins (14):
ACTN4, ATP2A1, CDK5R2, CREBBP, GRIN2A, JAK2, NOS2, PDCL, PDGFRB, PTPN2, SMAD3, STAT3, STAT5A, STAT5B
